peroxisomal acyl-CoA oxidase deficiency
Rattus norvegicus, Rat Genome Database disease ontology annotations

A peroxisomal disease that is characterized by hypotonia and seizures in the neonatal period and neurological regression in early infancy that has material basis in homozygous mutation in the ACOX1 gene on chromosome 17q25.1.

Identifier: DOID:0050797
Synonyms: ACYL-COA OXIDASE DEFICIENCY; peroxisomal acyl-coenzyme A oxidase; pseudoneonatal adrenoleukodystrophy; straight-chain ACYL-COA oxidase deficiency
Parent terms: is a autosomal recessive disease; is a adrenoleukodystrophy; is a lipid metabolism disorder; is a peroxisomal disease
Evidence codes: ISO sequence orthology; ISS sequence or structural similarity

Genes annotated directly (1):
- Acox1 (acyl-CoA oxidase 1): ISO from CTD; ISO from OMIM; ISO from ClinVar PMID:11815777; 2 more
